Organism: Drosophila melanogaster
Source: FlyBase phenotype annotations (phenotypic class, or the anatomical structure affected)

Genes whose perturbation gives this phenotype (1):
- Unc-115a (Uncoordinated 115a): Unc-115a<KG03651> PMID:17505850

Further genes annotated to more specific terms (6):
- CadN (Cadherin-N)
- en (engrailed)
- N (Notch)
- PlexB (Plexin B)
- robo1 (roundabout 1)
- Wnt5 (Wnt oncogene analog 5)

Phenotype: embryonic VNC neuromere
Neuromere of the embryonic ventral nerve cord.
Identifier: FBbt:00001087
Synonyms: embryonic ventral neuromere
Parent terms: is a embryonic neuromere; part of embryonic ventral nerve cord
Child terms with annotated genes: thoracic-abdominal embryonic fiber tract (6)
